Organism: Homo sapiens
Source: Harmonizome dataset Biocarta Pathways
Set type: pathway
Association: protein-pathway associations from curated pathways
Measurement: association by literature curation

Genes (9):
- TIA1 (TIA1 cytotoxic granule associated RNA binding protein)
- EEF1A1 (eukaryotic translation elongation factor 1 alpha 1)
- TIAL1 (TIA1 cytotoxic granule associated RNA binding protein like 1)
- CASP7 (caspase 7)
- CASP3 (caspase 3)
- APAF1 (apoptotic peptidase activating factor 1)
- CYCS (cytochrome c, somatic)
- CASP9 (caspase 9)
- CASP6 (caspase 6)

Set: west nile virus
Link: http://cgap.nci.nih.gov/Pathways/BioCarta/h_WNVpathway
